GO term: bleb assembly
Species: Bos taurus
Database: Gene Ontology annotations
Description: The assembly of a bleb, a cell extension caused by localized decoupling of the cytoskeleton from the plasma membrane and characterized by rapid formation, rounded shape, and scarcity of organelles within the protrusion. Plasma membrane blebbing occurs during apoptosis and other cellular processes, including cell locomotion, cell division, and as a result of physical or chemical stresses.
Identifier: GO:0032060
Synonyms: cell blebbing; plasma membrane bleb assembly; plasma membrane blebbing
Parent terms: is a plasma membrane bounded cell projection assembly
Aspect: biological process
Evidence codes: IEA electronic annotation; ISS sequence or structural similarity

Genes annotated directly (1):
- EMP2 (epithelial membrane protein 2): involved in, ISS

Genes annotated directly: involved in, IEA (4):
- EMP1 (epithelial membrane protein 1)
- EMP3 (epithelial membrane protein 3)
- MYLK (myosin light chain kinase)
- P2RX7 (purinergic receptor P2X 7)
